NANOG_CHEA
Homo sapiens, Enrichr library ENCODE and ChEA Consensus TFs from ChIP-X

Set type: target genes near binding peaks of a transcription factor in ChIP experiments

Genes (595):
ABCD4 ABHD11 ABHD2 ACKR3 ACP6 ACTN4 ADAM19 ADGRA2 ADH7 AGTRAP AKAP1 AKAP12 AKAP19 ALG13 AMACR ANKLE2 ANKRD1 ANKRD10 ANP32A APOA2 ARHGAP28 ARID3B ARL6IP5 ARMCX1 ASNS
ASXL1 ATG14 AURKA B3GNT1 B3GNT7 B4GALT1 BAIAP2 BASP1 BCAT1 BLNK BMI1 BMP4 BPHL BRCA1 BRINP3 BRMS1 C9orf152 C9orf50 CACNA2D1 CALCA CALCOCO2 CASP3 CASQ2 CBX1 CBX5
CBX7 CCDC12 CCDC38 CCKAR CCN1 CCN2 CCP110 CCT8 CD38 CDC42EP4 CDCA3 CDH3 CDKN1B CDS1 CDX1 CDX4 CDYL CEMIP2 CERKL CHCHD10 CHD2 CHEK2 CHST10 CIPC CITED2
CKAP2L CKS1B CKS2 CLMB CLPB CNOT10 COBL COL18A1 COMMD3 COMMD7 COQ10A COX20 CPSF4L CRIPTO CSNK1E CST3 CSTF1 CSTF3 DBF4 DCUN1D3 DDAH1 DEFB1 DGKE DHRS3 DIDO1
DKK1 DLL1 DOCK5 DPPA2 DPPA3 DPPA4 DPYSL4 DRC8 DST DUSP12 DUSP6 DYNLT2 EDN1 EGLN3 EIF2AK3 EIF4A2 EIF4E1B ELMO1 ELOC EMB EMC8 ENAH ENC1 ENO1 ENOPH1
ENPP3 EPC1 EPHX2 ERAS ETV1 ETV5 EVX1 EXT1 EYA1 F11R F13B FAM162A FBXO15 FBXO27 FBXW11 FGD4 FGF5 FGFBP1 FGFR1 FGFR2 FIGNL1 FKBP5 FLCN FLRT3 FOXB1
FRAT2 FRS2 FRYL FUBP3 FUT9 FZD10 FZD2 FZD8 G2E3 GAD2 GADD45G GALNT1 GATA3 GBX2 GDF3 GID8 GJA1 GJB3 GJB5 GJC1 GLUD1 GLUL GNA13 GPC4 GPC6
GPD2 GPR19 GPR83 GRAMD2B GRAP2 GRK3 GRSF1 GSC GSR GSTA4 GSX2 H1-5 H2AX H2AZ1 H2BC17 H3C11 H3C3 HAS3 HCK HESX1 HEXB HEXIM1 HLF HMG20A HMGCR
HNRNPA1 HNRNPDL HOXA1 HOXB1 HOXB13 HOXD12 HS3ST3B1 HS6ST2 HSCB HSD17B11 HSDL2 HSP90AA1 HYAL1 HYAL3 ID1 ID2 IDUA IFITM1 IFITM2 IFITM5 IGF1 IGF2BP2 IGFBP2 IL17RD IL20RA
IL2RG IL6ST IRX2 IRX4 IST1 ITGA1 ITGA9 ITGB6 JAM2 JARID2 KAT2B KAT7 KATNB1 KCNMB2 KCTD15 KCTD9 KDM3A KDM8 KHDRBS1 KHSRP KIFC3 KIT KLF5 KLF9 KLHL5
KPNB1 KRT1 L3MBTL2 LCOR LDB1 LDHB LEF1 LEFTY1 LEFTY2 LHX1 LIPH LMBRD2 LNPEP LPAR4 LPAR6 LPP LRIG3 LRPAP1 LRRC2 LRRC28 LRRN2 LRRTM3 LURAP1L LY96 LYRM1
LYSMD3 MACO1 MAP10 MAP1LC3B MAP3K3 MAP7 MAPK4 MAX MB21D2 MBTPS2 MCF2 MCTS1 MED12 METTL9 MGAT3 MIB2 MIX23 MKRN1 MLLT6 MLXIP MOB4 MOBP MOV10 MRAS MREG
MRPL37 MS4A10 MSH6 MSX2 MTHFD1 MTMR12 MTRF1L MTSS1 MTUS1 MYBL2 MYCN MYH9 MYL11 MYO5A MZF1 NANOG NAT8 NBR1 NCAM1 NCK2 NCOA4 NDC1 NECTIN3 NEFL NEUROD1
NEUROG1 NFIB NFKBIA NID2 NKAIN4 NKX2-2 NKX3-2 NOCT NODAL NOLC1 NOTCH4 NQO1 NR0B1 NR2E1 NSF NSMAF NTMT1 NTN1 NUCKS1 OAZ2 OGA OGT OLFML2A OS9 OSR2
OTOP1 OTX2 PAK4 PALM2AKAP2 PAX6 PCCB PCDH8 PCDHGC4 PCYT1B PDCD7 PDGFA PDGFC PDK1 PDLIM1 PDPN PEF1 PGAP6 PHACTR1 PHC1 PHTF2 PIM1 PIPOX PKIA PKMYT1 PLA2G4E
PLEKHF2 PLEKHG3 PLIN3 PLPP1 PLSCR1 PODXL PORCN POU5F1 PPHLN1 PPP1R15B PPP1R1A PPP2R2B PRIMPOL PRMT8 PRPS1 PRR11 PRR13 PRSS8 PTCH1 PTGER2 PTGFRN RAB20 RAB38 RAI1 RAI14
RALGPS2 RARG RAX RB1 RBBP5 RBBP7 RBFOX2 RBM14 RBM4 RBPJ RCN1 REEP3 REST RFX1 RFX4 RHBDD2 RHD RHOF RHPN2 RIF1 RIGI RLIM RMND5B RNF125 ROR1
RPA2 RPAP1 RPE RPP25 RPS21 RPS23 RTP4 RUNX1T1 RYBP SACS SALL1 SALL3 SALL4 SARS1 SASH1 SCARB2 SCD SCGB3A1 SDHB SEC61G SECISBP2 SEPSECS SERINC5 SESN3 SET
SEZ6 SFRP1 SFTPD SGK1 SGMS1 SHC4 SHF SHROOM3 SINHCAF SIRPA SKA2 SLC12A4 SLC13A2 SLC15A1 SLC25A36 SLC25A40 SLC27A2 SLC2A3 SLC35F2 SLC37A1 SLC39A14 SLC5A1 SLC6A1 SLC6A15 SLC7A3
SLC7A7 SLC9A2 SLC9A9 SMCR8 SMS SNAI1 SNRPN SNX10 SOCS3 SORBS1 SOX2 SP2 SPARC SPATS1 SPIC SPIRE2 SPMAP1 SPNS1 SPP1 SPRED1 SPRED2 SPRY2 SPRY4 SRMS ST8SIA1
STAC2 STAT4 STK35 STK38 SULF2 SUMO3 SUSD6 SYNCRIP SYPL2 TAF8 TBC1D10B TBC1D13 TBC1D9 TBL1X TBL1XR1 TBX3 TCEA1 TCEA3 TCF3 TCL1A TDH TDRD3 TENT2 TESK2 TEX264
TFAP2C TFCP2L1 TFE3 THBS2 TIAL1 TIMP4 TLE3 TLE4 TLE6 TLR3 TMEFF1 TMEM60 TMSB10 TNFRSF19 TNRC6B TOMM40L TP53BP1 TPD52 TPRKB TRAF7 TRIB2 TRIM2 TRIM25 TRIM8 TSPAN15
TSPAN9 TTC23 TUBB2B TUBB4B TWSG1 UBAP2 UBB UFM1 UHRF2 ULK1 UPP1 UQCR10 URM1 USP5 UTF1 VANGL1 VEGFC VIM VLDLR WDR82 WNT8A WSB2 XRN2 YWHAG ZBTB44
ZC3HAV1 ZCRB1 ZFC3H1 ZFHX3 ZFP36L1 ZFP42 ZFP57 ZFR ZIC2 ZIC5 ZNF148 ZNF182 ZNF205 ZNF296 ZNF428 ZNF566 ZNF608 ZNF704 ZSCAN10 ZW10
